Organism: Homo sapiens
Source: Harmonizome dataset DepMap CRISPR Gene Dependency
Set type: cell line
Association: gene-cell line associations by sensitivity of cell line to gene knockdown
Measurement: relative cell proliferation

Genes (1110):
COL4A2, ZBTB20, NHSL1, PTGDS, LUZP4, ZNF501, MXRA5, SNCAIP, RNF114, KRTAP1-5, EHF, ABCC4, NRAP, RMND5B, EXD3, PLEKHG3, ABCA3, MAGEC3, PTPRK, CTDSPL, ASCL3, SORCS2, GOLT1A, PLPP4, FAM241A,
PAG1, PCSK1, KISS1R, MEX3C, RAB11FIP5, CELA2B, NACC2, ENOX2, HOMER2, STEAP1B, PNLDC1, ADAMDEC1, PALD1, RNASE8, RAB11FIP1, B3GAT1, TMEM106C, NTHL1, SEC31A, SYN3, PABPC1L, ZNF860, MAP3K1, KCNN2, SOX18,
FSHR, CCDC158, CSN3, GLYAT, PATJ, ALOX15B, HNRNPDL, KANK1, ANKHD1, C2orf72, RLN2, ST6GALNAC5, ACTL6B, ABHD17C, TNKS2, RAB8A, TMPRSS12, UGT1A7, RSU1, PDZRN3, CNTD1, NTSR1, ACKR1, FRMD4B, MBD2,
RAB9A, PLEKHM3, G6PC2, MRC2, PHACTR2, PLIN1, ORMDL2, DYRK2, CD46, MBD5, MESP1, SERAC1, SLC37A1, ZBTB38, BFSP1, LRRC26, ADGRV1, TMEM273, JPH3, GPALPP1, HOXB4, MPLKIP, CRB3, SESTD1, SLC18A3,
ATP8B1, FERMT1, CCL8, ADAM28, KLK3, WSCD1, ART5, DCPH1, STC2, SLC25A23, ZNF773, ASGR2, CXorf65, CADM3, STUM, BAZ2B, NACC1, ADAP2, KCNF1, GSC, C3, SYNGR3, DNAJC6, EFEMP1, ABCG4,
ALKBH7, GALNT15, C1QTNF8, REG3A, CEP162, CELA1, P4HTM, CDH4, MIER2, TMUB1, MAFA, ZNF77, ABCB11, SLC34A3, RAPH1, PLPP6, MATCAP2, MIP, BTBD2, MAP2K7, WNT6, RIPOR1, MPI, ARNT2, KRT83,
KCNT2, CSMD3, ANKRD13C, FGF5, PCDHB8, HPCAL1, REPIN1, KRTAP13-2, GJD2, DHTKD1, TMEM256, SLC38A8, PKDREJ, GNB2, RBPJL, MAGEA10, HDAC5, IRF7, EXOC3L2, TMEM229A, PDS5B, GHDC, SPATA7, KCNH8, AGPAT2,
KRT79, CTSD, MID1, FAM117A, LRMDA, EFNA2, PHF2, AMPD3, CARMIL2, WSCD2, TAGAP, BTG1, UBE2Q2, SLC3A1, JUND, PREP, UCP1, KCNH2, EIF4ENIF1, PICK1, BHLHA9, DPP7, PRR23B, ZNF404, NAV2,
SNX33, RBP2, NOD1, ITGBL1, SORL1, GAL3ST2, CAMK2N1, PHETA1, TP53BP2, TMEM175, AXL, C1QL1, BRICD5, ADAMTSL3, DOCK5, CTLA4, RETREG3, DHCR24, RAPGEF1, MPP2, SEC23B, EDEM1, TMEM170B, PROZ, BCL6B,
KRT222, TNC, DENND2A, CPZ, CACNA2D2, VWA5B2, KCNG4, SACK1D, SAPCD2, TMEM176B, PRSS58, PALS1, AGPS, ZFP28, SYCE3, CLEC17A, FAM43A, SET, ATOX1, PLSCR4, PARD3, PRPH, NRXN1, LCLAT1, CABIN1,
CELSR1, PTPRN2, CHRM1, GEN1, UBN2, YLPM1, FBXL16, CRIM1, GRM3, GPS2, AP3B2, MCU, LILRB1, DHH, DST, CDCP2, SOX21, SYNRG, IRX2, PKN1, ZNF805, RNF224, KLF8, PLXNB2, XPNPEP1,
GZMA, EBLN1, FLNC, H2BC1, MPDU1, ZNF747, TPP2, PLCD1, KLF3, RETNLB, GJD3, PTX4, IDI1, DZIP1L, METTL26, ANKRD34C, GABARAPL2, IL15, PPEF1, PER2, GNG4, P3H2, AASDH, ADO, TRPA1,
EGFL6, ST6GALNAC3, SRD5A1, FUT7, ERI1, ATG2B, ID2, CCER1, SMYD3, DRD4, THEM6, ABCB10, OLIG3, GFPT2, MAPK8IP3, UPF3A, WNT3, HRH2, SPINT3, VILL, SULT1C4, ZNF287, CHCHD6, METTL22, CYP26C1,
ARHGEF10L, C6orf120, H1-5, TRIM22, ZIC5, JCHAIN, BCL2L15, TNNI3K, DDHD1, MIDN, NOX3, SSX7, LARP7, SP5, MAN2C1, DNAH5, PAEP, KMT2E, KIAA0825, TXNDC2, SIRAL1, GPR174, ASB18, TMTC4, TRHDE,
KIAA0930, EVI5L, PKP4, SHISA6, MCUR1, TMEM201, BTBD1, ATPSCKMT, EXTL1, ZNF304, LONRF1, ANG, ZNF625, PLPPR3, TAMALIN, TOP6BL, GNG10, KRT73, MYPOP, PRKCI, RTL5, PANX1, TMEM250, CARD9, MTA2,
ERCC5, BLOC1S6, C5orf47, STXBP2, ABCA13, IRF2BP2, APRT, MUC22, MRGPRX3, ADCK2, GRIN1, CDKN2C, SCYL3, MICU3, FAM216B, TCF7L2, CDX2, PTGER1, ZXDC, PGGHG, WDFY4, CNGA4, SOWAHD, OGG1, DCAF8L2,
TPD52L3, LCOR, CATSPERH, NAIF1, KIF19, CACNA1B, LGI4, SS18L1, DUS4L, MYO5B, MADD, MYO15A, PRSS57, LAMP1, SOS2, APC2, BCAR1, ARHGAP44, TMEM185B, RXRA, ERICH6, OPN3, HOOK2, TAP1, WDFY2,
ESPN, CFAP73, APOBEC3D, PPM1B, PARD6B, TPD52L2, GMFB, GRN, CDC42EP5, TSPAN32, MNX1, LDOC1, PLXNA1, SNORC, GMNC, CHST5, CPNE9, DAZAP1, SP3, FAIM2, CD59, LDB3, CYP17A1, KCNK1, PCDHGA12,
CENPU, PSMB11, MAP3K6, DVL3, HMGCLL1, SLC17A8, HBQ1, HEATR5B, KRTAP24-1, GPAA1, TMEM125, KLF11, EFCAB6, SPIN4, RLIM, ZKSCAN1, LPAR5, LRRTM2, SFT2D2, PPARA, SKI, INSRR, ADGRL2, CCDC166, SNX21,
PJA1, GNA12, RAF1, ALG10, LYG2, TEAD4, PAK2, CC2D1B, RNPEP, PKD2L1, PAPPA2, ZNF730, TMEM151B, ODF1, LCN10, SAMD7, MESD, ST3GAL1, HAPLN3, ECEL1, DENND4B, GUCY2C, MAPK1, PSG9, TMUB2,
LRRIQ4, TLE1, OTUD3, IFI44L, PLGRKT, LRRK1, HOXA4, DHRS11, A4GALT, TRAPPC6A, SCN1A, PCYT2, HLA-DQB2, ASF1B, ARFGEF1, CAPS2, DLK2, DEFB136, TEX29, CRAMP1, SLC9A3, FHL5, FCRL1, C5orf22, GLCCI1,
ANKRD9, NKX6-2, OSBP2, CYP4A22, AANAT, SUN3, FANCD2OS, GCK, VRK2, DMRT1, TNKS, ADAMTS3, ADCY6, RAB3B, GM2A, GPNMB, TRIR, DNMT3A, MTRFR, USP24, INTU, QSOX2, ADAMTS17, SPAG9, ADGRA3,
PCSK9, PAOX, CLEC10A, RILP, TEKT3, TRABD, ZBTB4, STXBP1, GARIN1A, NCOR2, PRDM6, TMEM210, LRRC30, HGH1, VASP, SEMA4F, NSG2, H3C6, CTNNBIP1, HSD3B2, HEBP2, KPRP, IFI44, CNTN5, NRROS,
IGFN1, CLCN2, TNS2, SMIM10, NAALADL1, PI16, C3orf70, E2F1, NRXN2, LRRC10B, NEMP1, MLANA, TIGD5, HOGA1, TRAPPC13, DGAT2L6, ARHGEF2, FZD8, MZB1, RHOU, GPBP1, UVRAG, PGAP6, ITGB8, CHAD,
ANO3, C6orf141, AEN, GALR3, GRIK3, ARSH, SLC9A5, HBEGF, SLC36A1, MMP20, PRR15L, TRIP13, CDH15, SLC52A2, GLT6D1, B3GAT2, ARPIN, ACADVL, KRTAP9-6, FBXW5, ALKBH2, LMF1, PSG8, PCGF6, LCN15,
C16orf46, EXOC2, ZNF562, MEIOC, SIAH2, FAM170A, LYPD6B, HSP90AB1, RTP4, MYOCD, HNF1B, SCARA5, TNNC2, PNMA8B, CTSZ, CTNNB1, LDLRAD2, SIDT1, PKD2L2, JUN, ACOT4, ITGAX, KCTD12, CEBPB, SRC,
DUOXA2, ISOC2, TLNRD1, KRT6B, LBX2, FCN2, SLC33A2, TJP1, TMEM216, TULP4, NFATC1, FLNA, TMEM70, MIGA2, MAN1B1, WFIKKN2, B3GNT7, LEFTY2, CHRDL1, FAM168B, KRT25, EPHX4, CNNM2, EPS8L2, ERMP1,
RBMS3, GNG12, SMG8, KRT6A, IRF2BPL, SMTN, RASSF1, HDAC4, FUOM, COMP, ALKBH1, DCD, DUS1L, TP53BP1, TSHB, SIRAL2, NCF4, CARD10, TIPE2, RASA3, SP2, LCN8, ZNF320, MSANTD2, ADRA2A,
KRTAP22-1, C19orf84, ASH2L, ADAMTSL5, GIPC1, ANKRD11, NDRG1, CSPG4, UBXN10, AP2A2, IQGAP3, ATAD5, SLC31A2, MED12L, BRD1, NUAK1, GRINA, ZYG11B, PTPRD, PDK2, PNPLA6, IL22RA1, PANK3, TAS2R41, GALNT1,
IGHMBP2, FOXI2, MUC16, TEAD1, MAN2B2, DDIT4, UGT2A3, DNAJC18, ITSN1, KRTAP10-10, NUP188, NUDT8, LIPG, ASB2, ADGRL1, SH3TC2, HLA-C, RBP3, CDH3, ZNF646, MTRR, CCNP, ANKRD33, GLP1R, C4orf46,
HTR6, GATB, TAS2R14, IFT140, ADAM12, INO80C, UROC1, ETV3L, ACOT11, CTSB, SMIM9, VWF, CTSE, CIB2, C8A, MAPKBP1, ADGRB1, UGT2B11, LRRC24, ZSWIM8, OC90, LRRC46, LAMB4, CLDN11, POU3F4,
CSPP1, OPCML, CASP4, NPAP1, FOXQ1, PHETA2, PDZD7, PDE7B, RBM15, KCNE1, ZFP36L2, SPSB3, PROB1, MAGED1, DPYSL5, GAST, MYOM2, NEFH, FOXN2, H2AC25, TEX44, COL4A1, DHRS1, ST14, NXNL1,
H2AC1, LRIT1, NME7, TMEM259, ITPRIP, SSTR5, BRPF1, CIMAP1B, CASKIN1, PRKCQ, PTGER3, PRR23C, LDLRAD3, CHRNB4, PANX2, SYNJ2BP, EVI2A, EPN3, RAB38, PCDHA8, ACSM1, GPR35, HCRTR2, ANHX, VN1R4,
SLCO4C1, FUBP1, CCDC47, ATMIN, FASN, ACACA, ANKZF1, ACHE, NFYA, DKK2, TCF25, H3C12, MSRB1, NLRP13, FOXB1, VSIR, DNAH7, ZFR, SLC9B2, PLSCR2, KRT26, SOCS1, CAPN10, NDUFS7, CNFN,
NALCN, RASGRP2, HOXA11, ELF4, TTC39A, KAZALD1, PHYHIP, TENT5C, HSPB8, FGFRL1, PEAR1, FEM1A, ZNF704, HTRA3, SLCO3A1, MAGEB5, MGLL, ZFR2, GPR37, ADH1B, TMEM115, GALNT3, SPATC1, HSF4, ATXN7L3,
GPR142, RGCC, SPATA45, TXNDC12, A2M, LIMD2, ZBTB7A, MMP28, QSOX1, FIRRM, DMAC1, HLA-A, MMUT, DNAJC4, ZBTB3, GABRQ, YTHDF1, LKAAEAR1, TNFRSF21, SP4, ZBP1, VASN, FUT6, SSTR3, SHISAL2A,
CCRL2, ARF6, XXYLT1, SVOPL, GREB1, DIXDC1, C1orf162, PCDHA7, POLR3D, PSG4, INHBE, KDM1A, DGAT1, SNTG2, ESRP1, MCAM, SLC27A6, TMEM242, MBLAC2, RIPK4, BOK, CD164, SMIM17, PTPRB, PTX3,
ZDHHC19, MRPL44, TMCC2, GOLM2, SCUBE1, KRTAP6-2, NSMF, TNS1, SGSM1, CPNE5, ATOH8, EEF1AKMT2, PCNX2, GABRE, GYPC, EFCAB3, DTX2, NCR1, CHRNA3, ELANE, CNTNAP2, ICAM5, ODAM, ACSM4, FIBCD1,
PCDH10, FAM174C, HPCAL4, ANKRD16, SOWAHB, CREB3L3, WDR93, CLIC3, MMP11, MARK2, PRKX, NFIA, IRF2BP1, HTR3E, FNIP2, CYB5R4, ARHGEF5, TTC38, ADCY1, PIKFYVE, TCTN1, GPA33, EPHA7, CNTNAP5, C8orf33,
KLHL30, SIRPB2, ZNF317, ADAP1, LEMD2, GZF1, YAP1, DDX28, SPPL2C, CCN2, CD99L2, HOXA10, ISLR, MIMS2, NOS3, MORC4, IP6K1, NDUFA10, GAB2, ITGAE, MN1, PDXP, NEUROG1, COX6B2, CHRNG,
TTC7A, ART3, RFX3, CRTAP, EPAS1, ZNF44, SEMA6A, ADAM8, VAMP3, BDNF, TTC39B, LRRC4B, CEACAM6, ILK, ACAP3, ATF7, CT47B1, FOXL2NB, DDX25, FARP1, EFHC1, WFDC1, LARP1, PDZD4, DAG1,
MLNR, GPR26, IFFO1, EGFL7, TFAP2D, PABIR1, LOXL4, SDHAF1, BLTP1, DSG1, LRFN4, MYO7A, VCPIP1, CD63, SLC25A4, CERS2, CATSPERT, GNG8, C4BPB, ANKRD17, MROH6, LAMB1, PTBP2, BTN2A1, TEDC1,
LARP4B, SMPD1, RNASE7, KRT5, UGT1A5, SEMA4A, FDXACB1, PIWIL2, MBD3, RGSL1, KCNK9, ALG10B, AMH, PKN2, FRMPD4, CPSF7, PTGIS, CCDC80, H3C10, PTRHD1, PKIB, SFT2D3, SORCS1, CPT1C, PDS5A,
HECTD2, CLOCK, TNFRSF13B, H3C7, ANXA13, HHEX, CSDE1, BICDL2, TUBD1, CDR2L, ASCC3, CAMSAP3, AREG, KRT34, PASK, KLRG2, BHMT, LDHD, HEXIM1, STS, AJM1, RPRD2, ARPC2, ALPG, ATN1,
RHOG, STMN3, H1-3, PUM3, SCGB3A2, NMUR1, BAIAP3, FMN2, CHRM2, LYPD3

Set: SW626
cell line derived from Colorectal Carcinoma Metastasis (Cell Model Passports, SIDM01168)
Link: https://depmap.org/portal/cell_line/ACH-001399
